Transcription factor: Zfp85 (zinc finger protein 85)
Species: Mus musculus
Database: DoRothEA, low-confidence levels D and E
Confidence scale: A (highest, curated) to E (lowest, predicted from motifs or co-expression)

Confidence E, positive mode of regulation (142):
5730455P16Rik Aasdh Abhd10 Akap3 Arv1 Asf1a Atf7ip Bbs10 Bkgd Brox C2cd5 Carf Casp8ap2 Cbr4 Cep192 Cetn3 Crot Cxxc4 Dbt Dema1 Dhfr Dis3l Dpy19l4 Dus4l Dusp19
Efcab11 Efcab7 Ehhadh Eri2 Erlin2 Ermard Ermardl2 Etfbkmt Fam47e Gopc Haus3 Hdhd2 Hfe Ift70a1 Ift70a2 Ift70b Igf1r Impact Ipp Irak1bp1 Isca2 Kbtbd6 Kbtbd7 Kdm4a Krcc1
Krit1 L2hgdh Lancl1 Lhx4 Lias Lyrm7 Map10 Mapkapk2 Mblac2 Mettl15 Mppe1 Mrps14 Msh2 Mtnap1 Mtres1 Napepld Nicn1 Ntpcr Nubpl Nudt12 Nudt13 Nudt6 Nvl Orc4 Osgepl1
Pcbd2 Pex12 Pigv Pla2g12a Primpol Ptcd2 Pter Ptgr3 Pxmp4 Rmi1 Rnf170 Rnf180 Rpap2 Rsph3a Rsph3b Sall2 Scrn3 Senp8 Setdb2 Sirt5 Skida1 Slc12a6 Slc24a1 Slc35e3 Slx4ip
Smarca2 Smc2 Spg11 Synj2bp Tceanc2 Tfcp2 Thnsl1 Tmem144 Tmem232 Tnrc6b Togaram1 Triqk Trmt1l Usf3 Usp51 Vps50 Vps52 Wdr31 Wdr5b Yipf4 Zbtb14 Zfp14 Zfp30 Zfp420 Zfp457
Zfp59 Zfp595 Zfp60 Zfp606 Zfp607a Zfp607b Zfp62 Zfp623 Zfp626 Zfp738 Zfp78 Zfp850 Zfp953 Zfp974 Zmym1 Zmym4 Zmynd12
